negative regulation of protein kinase activity by regulation of protein phosphorylation
Homo sapiens, miEAA, miRPathDB GO Biological process mature

microRNAs (1):
- hsa-miR-125a-5p
